TG(18:1(11Z)/22:1(13Z)/22:5(4Z,7Z,10Z,13Z,16Z))
Homo sapiens, Harmonizome dataset HMDB Metabolites of Enzymes

Link: http://www.hmdb.ca/metabolites/HMDB49358
Set type: metabolite
Association: protein-metabolite associations by manual literature curation
Measurement: association by literature curation

Genes (34):
APOA1 APOA4 APOA5 APOB APOC3 APOE CD36 CEL CES1 CETP CPT1A CPT1B CPT2 DGAT1 DGAT2 LIPA LIPC LIPE LIPF LIPG LPL MGLL MOGAT1 MOGAT2 MOGAT3
MTTP P4HB PLB1 PNLIP PNLIPRP1 PNLIPRP2 PNPLA3 PNPLA4 SLC27A1
